Organism: Homo sapiens
Source: Harmonizome dataset Pathway Commons Protein-Protein Interactions
Set type: interacting protein
Association: protein-protein associations from low-throughput or high-throughput protein-protein interaction data
Measurement: association by data aggregation

Genes (10):
RDH11, SDR9C7, RBP3, RDH16, RDH10, DHRS9, NHERF1, RDH5, HSD17B6, APP

Gene list: RLBP1
retinaldehyde binding protein 1. The protein encoded by this gene is a 36-kD water-soluble protein which carries 11-cis-retinaldehyde or 11-cis-retinal as physiologic ligands. It may be a functional component of the visual cycle. Mutations of this gene have been associated with severe rod-cone dystrophy, Bothnia dystrophy (nonsyndromic autosomal recessive retinitis pigmentosa) and retinitis punctata albescens. [provided by RefSeq, Jul 2008] (NCBI Entrez Gene Database, 6017)
Link: http://www.ncbi.nlm.nih.gov/gene/6017
